Organism: Homo sapiens
Source: Harmonizome dataset HMDB Metabolites of Enzymes
Set type: metabolite
Association: protein-metabolite associations by manual literature curation
Measurement: association by literature curation

Genes (34):
APOE MTTP CPT2 MOGAT2 APOA5 CPT1B DGAT1 PNLIPRP1 APOA4 LIPC LIPA PNPLA4 MGLL MOGAT1 LIPG LIPF CPT1A PNLIPRP2 MOGAT3 CEL APOC3 CES1 DGAT2 APOB PNPLA3
LIPE PLB1 PNLIP APOA1 P4HB CETP SLC27A1 LPL CD36

Gene set: TG(20:1(11Z)/22:6(4Z,7Z,10Z,13Z,16Z,19Z)/22:5(4Z,7Z,10Z,13Z,16Z))
Link: http://www.hmdb.ca/metabolites/HMDB50843
